Organism: Homo sapiens
Source: ChEA3 tissue library, all tissues
Content: genes co-expressed with the factor in samples of this tissue

Co-expressed genes (300):
MDM4, AP000769.1, JMJD1C, VPS13B, SMCHD1, USP15, VPS13C, N4BP2L2, CFLAR, HELB, ANKRD44, ZBTB37, LYST, INTU, TET2, RPAP2, KAT6A, ATM, SSH2, XRN1, TIGD1, CFAP54, AKAP13, RICTOR, LNPEP,
CHD2, HIPK3, SPG11, FAM228B, OLA1P3, MPV17L, SMG1, ALPK1, CFAP69, RP11-437B10.1, KIAA1328, BLTP1, KLHL24, MBD5, BOD1L1, FRY, KMT2C, DICER1, FRK, HERC1, CYB5R4, DOCK11, CLN5, LRRK2, FAM241A,
DNAI4, CCDC125, SLFN12L, ATP9B, ZNF280D, PCM1, BIRC6, TCP11L2, SCLT1, STK4, RESF1, SFT2D2, IRAK3, TMEM14EP, CCDC30, RP11-722G7.1, SLC12A6, FSIP2, PTPRC, PIK3CG, NKTR, ANKLE1, ADAMTSL3, MIPOL1, ASB3,
REL, FSIP1, CA6, MTHFD2L, MED13L, SCAF11, TMEM154, SOS2, DOCK8, MORC3, B4GALNT2, CREBRF, MYCBP2, TMEM212, EFCAB3, ODF2L, UTRN, FRYL, CRLF3, MACF1, CHD9, ZNF431, TEX9, GPATCH2L, KCNV1,
SYNE2, CPLANE1, ANKRD12, SMG1P1, SORL1, SETD2, ZNF557, PHIP, ACOT11, NAIP, BLOC1S6, HAPSTR1, ANKRD36, SPATA31G1, REV3L, CEP350, FBXO38, SULT1B1, AL023806.1, AGTPBP1, NOPCHAP1, ZNF451, AGO3, RPS6KA5, ZNF670-ZNF695,
EPB41, RP11-10O17.1, WDFY2, RP11-225N10.3, ARID1B, MEFV, PCNX1, RC3H1, VCPIP1, CASP8, FGF13, ZNF519, BRAF, RP11-455G16.1, ZNF124, RGPD5, FGD4, EPC1, SPATA6L, ATOSA, RP11-124L9.2, RP11-307A17.2, MAP3K2, CELF2, MGA,
ZEB2, ASPA, RB1CC1, CA5B, CLK4, RIPOR2, CHD1, C4orf36, CCDC169, UBN2, JAK2, CCDC122, MTRFR, ARID4B, SMAD2, GPCPD1, DDHD1, NEDD4, NIPBL, USF3, CR1, KANSL1L, ASTN2, UBR2, CYSLTR1,
ROCK1, ATXN7, KMT2A, ZNF445, RBM39, KDM7A, AP002962.1, WHAMMP3, RNF149, BACH1, RNF125, LINC02898, WTIP, ZNF621, ZNF264, TMEM67, KMT2E, ERVW-1, MXD1, MED17, NALCN, RABGAP1L, KLRD1, H4C6, CASP10,
POU5F2, MAP3K1, WDFY3, TMEM45A, FTO, CD160, NIN, ATAD2B, ZNF37BP, YOD1, APOL6, RP11-632K20.7, PARP8, CFAP47, USP34, AKAP9, RP11-44F14.1, NOTCH2NLA, PELI1, CTD-2554C21.2, TLR1, WDPCP, PCDHGA8, ZC3H11D, PHC3,
ZNF382, ZNF430, DMXL2, RP11-925D8.3, DMAC2L, DENND4A, MED28, ZBTB43, ARID2, DOCK2, PLXNC1, C2orf92, SLC25A37, HTN1, FCAR, NIBAN1, MCF2L2, RASEF, STX3, LRRFIP1, CYB5R5, ALG11, CLEC7A, KDM5A, DDX60L,
C2orf81, AGO4, FNIP1, TRPM7, VNN3P, AKR1B15, GSTO2, PCDHA4, LHFPL5, NRDE2, MCTP2, ZNF354A, BIN2, TUT7, TOR1AIP2, RIOK3, LRBA, PCMTD1, EFCAB6, LRIG2, ZNF233, F2RL3, TMEM182, KY, RP11-453N18.1,
RBM5, ZNF773, C12orf76, DOCK5, ARID4A, DHX8, DIP2A, PLCG2, USP3, NSD3, SPMIP6, SCART1, GCA, EP300, GVINP1, RNF169, ZNF8, MBNL1, APOL4, RBM33, DFFB, GPR155, ZNF37A, GK5, NLRP12

Transcription factor: ELF2 (E74 like ETS transcription factor 2)
